# methoxychlor

Organism: Homo sapiens
Source: DSigDB
Evidence: ChEMBL activity

Targets (1):
- ALDH1A1 (aldehyde dehydrogenase 1 family member A1): Potency 14125.4 nM
